# TELATINIB

Organism: Homo sapiens
Source: DGIdb

Targets (6):
- KIT (KIT proto-oncogene, receptor tyrosine kinase): inhibitor; ChEMBL, MyCancerGenome, TALC
- PDGFRA (platelet derived growth factor receptor alpha): TdgClinicalTrial
- KDR (kinase insert domain receptor): inhibitor; ChEMBL, GuideToPharmacology, MyCancerGenome, TALC, TTD, TdgClinicalTrial
- FLT4 (fms related receptor tyrosine kinase 4): inhibitor; ChEMBL, MyCancerGenome, TALC, TdgClinicalTrial
- FLT1 (fms related receptor tyrosine kinase 1): TdgClinicalTrial
- PDGFRB (platelet derived growth factor receptor beta): inhibitor; ChEMBL, MyCancerGenome, TALC, TTD, TdgClinicalTrial
